Stenotrophomonas maltophilia: curated Gene Ontology annotations
Source: UniProt-GOA
Evidence codes: EXP inferred from experiment; IDA direct assay

antibiotic catabolic process (biological process, GO:0017001)
- P52700 (Metallo-beta-lactamase L1 type 3): involved in, IDA PMID:3931629

response to antibiotic (biological process, GO:0046677)
- Q9RBW7 (Aminoglycoside N(6')-acetyltransferase type 1): involved in, IDA PMID:10508008

L-serine O-succinyltransferase activity (molecular function, GO:0160210)
- A0A0I9RJ56 (Serine O-succinyltransferase): enables, EXP PMID:28581482

aminoglycoside 6'-N-acetyltransferase activity (molecular function, GO:0047663)
- Q9RBW7: enables, IDA PMID:10508008

beta-lactamase activity (molecular function, GO:0008800)
- P52700: enables, IDA PMID:3931629

carbon-oxygen lyase activity, acting on polysaccharides (molecular function, GO:0016837)
- alyMG (PolyMG-specific alginate lyase): enables, IDA PMID:22805784

homoserine O-succinyltransferase activity (molecular function, GO:0008899)
- A0A0I9RJ56: enables, EXP PMID:28581482

zinc ion binding (molecular function, GO:0008270)
- P52700: enables, IDA PMID:9811546; enables, IDA PMID:17999929
